Cell type: Neutrophil, Artery
Species: Mus musculus
Database: CellMarker 2.0
Cell Ontology: CL:0000775
Papers: Arterial Sca1 + Vascular Stem Cells Generate De Novo Smooth Muscle for Artery Repair and Regeneration. Cell stem cell 2019 (PMID 31883835)
Tissue: Artery
Condition: normal

Marker genes (2):
- Ly6c2 (lymphocyte antigen 6 family memberC2): experiment (PMID 31883835)
- Ly6g (lymphocyte antigen 6 family member G): experiment (PMID 31883835)
